Organism: Homo sapiens
Source: Enrichr library PFOCR Pathways 2023
Set type: genes read from a pathway figure of a published paper
Resource: https://pfocr.wikipathways.org/

Genes (9):
- CLOCK (clock circadian regulator)
- CRY1 (cryptochrome circadian regulator 1)
- CRY2 (cryptochrome circadian regulator 2)
- NAMPT (nicotinamide phosphoribosyltransferase)
- NR1D1 (nuclear receptor subfamily 1 group D member 1)
- PER1 (period circadian regulator 1)
- PER2 (period circadian regulator 2)
- PER3 (period circadian regulator 3)
- SIRT1 (sirtuin 1)

Gene set: PMC4971383 F1
Study: PMC4971383
